# NCIH1435

Organism: Homo sapiens
Source: Harmonizome dataset CCLE Cell Line Gene Expression Profiles
Set type: cell line
Association: gene-cell line associations by differential expression of gene across cell lines
Measurement: gene expression by microarray

Non-small cell lung cancer cell line. (BRENDA Tissue and Enzyme Source Ontology, BTO_0003004)

High expression (312):
INTS4, KCTD21, NTSR1, ALG8, NARS2, CHUK, DOCK9, NOTUM, USP35, SLC2A1, ROCK2, WBP1L, SLK, TMPRSS11E, AQP11, MROH1, ATAD3A, SIRT7, DDIAS, SORBS1, CLNS1A, ELF5, SULT2B1, SLC52A2, CREBZF,
BORCS7, RSF1, DGCR2, STRA13, DRD5, ARMC1, ARHGAP12, GPAT3, SELENOI, LYRM1, GGH, SFR1, AAMDC, NDUFC2, PRKDC, NAPRT, DGAT1, VSIG10L, ENOPH1, LOC283887, SLC39A4, TMEM68, VRK2, ENTREP2, SMNDC1,
LYPLA1, ASPH, WDR45B, ATP6V0A4, CHORDC1, PTBP3, CYP17A1, TMEM267, CMPK1, EFNB2, PLEKHA1, NUP155, HDAC4, NAXD, CLPX, SFXN3, FBXL6, SLC15A1, ABLIM1, GAB2, UBE2V2, VTI1A, UFD1, SFTA2, ZNRF3,
CRKL, PCYT2, EXOC1, ATG16L1, EPS8L1, UBA6, CAB39L, CA13, PCDHB1, PITPNB, YWHAZ, CSMD3, SDAD1, CTAGE11P, MAFG-AS1, C15orf62, SLC2A8, TSKU, DCLRE1A, RAB10, AGO1, SNRNP200, ABCF1, DPY19L4, CRYBG2,
MAFG, NUDT16L2P, NUP54, SLC25A1, CDC42BPA, C1orf210, TCN2, PGAP6, AGO2, PEX26, BAIAP2, SNTB1, RANBP1, PABIR2, TEKT2, SLC39A11, GLCE, BEAN1, SPIDR, TTC28-AS1, MCM4, G3BP2, PES1, HAUS2, PFN4,
ASB17, MED15, C9orf57, BCL2L15, C6orf136, LLGL2, PRKAR1A, LRRTM1, CCDC120, POR, SYAP1, LMBRD2, STK24, TM9SF3, WDR11, SUMO4, CCDC90B, SLC1A5, ZDHHC6, PRKAA2, ELOVL1, SPAG1, CDS1, HOXB8, THAP7,
SEC23IP, SP6, LIN54, GCLC, GABRA3, KLK6, ABCC2, ZNF283, ARL5B, TRIM40, SRP72, DUSP18, LDHC, GOLPH3, RASL12, CASC2, MRPS18B, ASCC2, TTPA, ATP6V1H, LCOR, TTC22, PACSIN3, QNG1, MTFR1,
GSR, KIF5B, MRTO4, TLDC2, EDAR, OR5AK4P, NSUN2, EPPIN, SPPL2A, CBR3-AS1, SHTN1, S100A11, IYD, TCF7L2, SYNGR2, SLC45A4, SRP68, RTL10, RTKN, NUP58, AZIN1, RHCG, TONSL, MPP7, NKD1,
CAB39, FUBP1, DVL1, CBLC, ANXA2P1, CARD14, TBX4, KCNQ1, GRTP1, ZNF765, COX18, CDC45, KIAA0232, CEP43, GFUS, PAQR5, PPP2R2D, ARHGEF16, RAB14, NIPBL, IGSF22, ATAD3B, ARSD, HACD3, STEAP2,
PTPN11, TRAV21, MAGEA4, SRXN1, CDC6, SYTL3, AGAP1, CMTM4, RALB, SERPINA4, PCID2, PTGR2, TBC1D4, CSNK2A1, MTG1, MSLN, DUS1L, SLC6A4, KDELR1, TUBAL3, ANXA9, C6orf132, SIRPD, LOC100507217, SMG1,
ZDHHC20, CNOT11, SACK1E, NCOA2, SGPL1, SNAP29, FES, NECAP1, FOXK2, TMEM87A, CUL4A, STN1, PTPN12, FGFRL1, ETV4, ACTR5, DCUN1D3, TM9SF2, ITPRID2, RICTOR, AP1B1, CTNNAL1, ANKRD17, FAM110C, TAF2,
KIF21A, GREB1L, ABCC6, LINC00615, DPH6, NSMCE3, ZFR, FGF4, MED4, GBF1, KCNV1, SLC13A5, CIDEC, ARL6IP1, SLC52A3, SLC30A2, LOC338963, CUEDC1, MZT1, ARAP2, PPIL4, ACOT11, XIAP, FAM168B, ABRAXAS2,
CLCA3P, MRPL40, FXYD4, ZNF518A, ARHGEF4, NALCN, TRIM15, CCDC117, NHLRC2, HERC3, NCBP3, ACSL5

Low expression (226):
WSB1, CHSY1, PAIP2, RPL15, WDR53, KHSRP, TRAPPC4, EIF2B5, RMP64, NISCH, SMG8, CRBN, FBXL12, PHC3, CHD1, SEC62, SDF2, EIF4A2, MYNN, RPL35A, ZDHHC22, HSPA5, WDR48, NCK1, VPS8,
SEC22A, UBALD1, EPB41L4A-AS1, SKA2, ZC3H14, SYN3, KIAA0753, SLC4A7, OPA1, ZFP90, GLT8D1, PGRMC2, CCDC174, CAMLG, NAA38, ITGA2B, RNF146, LRRTM2, ZNF346, POGLUT1, TXNDC15, NDUFB5, MRPL47, BMP8A, TTC1,
NDUFB6, EEF2, NHP2, YEATS2, EIF2A, ATPAF2, CREBBP, MRPS2, TAF7, IFT20, PSMG2, FAM209A, DYRK4, TMEM59L, MAU2, COX4I1, ANKHD1, SPA17, KRCC1, ZNF627, NUBP2, RNF7, APBA3, DCTN3, CCNG1,
FAM13B, PCYOX1L, PGAM2, CIRBP, RPL13, NDUFS4, TYK2, PNRC1, CLPP, KLC1, TRIM44, XPC, ELOB, DGLUCY, ZNF500, LIN37, MGC27382, ATXN10, OXCT1, TMEM43, HEXA, DPH7, FXR1, MCCC1, RILPL2,
TRIM36, ZFAS1, TTC19, LYSMD2, TSC2, ZNF555, MAG, MANF, CLHC1, DPH3, TMEM272, TRMT10C, EEF1A1, WDR83OS, SMIM7, RNF145, TMEM131L, CD14, REEP4, RPL28, PDE6D, SBSN, CD52, SEPTIN1, PIK3CA,
TRAPPC5, CEP89, DDX24, SNPH, HOMEZ, CERT1, GTF3C4, ATP13A1, ATXN3, TBC1D9B, LMAN2L, ERCC8, PIN1, INTS12, UBAP2L, CST9L, RIOK2, BRD3, PLPP1, TIMM22, IFI27L1, KLHL24, TRIM41, PGLS, ATP11C,
PANX1, MRPL22, TMED9, PARL, ZNF197, IVD, FAM53C, HEMGN, PHF12, TMEM231, ELOF1, UIMC1, SAP30L, DAPK3, ATOH8, TRIP6, RPL36, SSR2, MED27, USE1, TAMM41, RALGDS, NOXRED1, NUDT6, IFT80,
SLC25A46, MED7, CD83, HCFC1R1, HSPB7, ADH5, RNF123, C2orf42, H4C5, DELE1, TNFSF8, SNORD114-3, BRD8, CABLES2, DNAJC19, PSMC2, SORBS3, ALKBH6, MSANTD4, MBTPS1, EPO, CHMP1B, PHAX, FAM209B, ETNPPL,
PCOLCE, SCARNA2, ZNF205, FBXO38, WIZ, CNIH3, KGD4, TBX15, FAM193B, RFXANK, NTN1, MKRN2, LRRC36, FAM32A, NIPSNAP1, WASF1, SYNCRIP, MLST8, SLITRK2, LUC7L, LRRC8C-DT, SIAE, PFDN1, CLTA, MRPL41,
ANO8
